GALNT13
Homo sapiens, miEAA, miRTarBase mature

microRNAs (6):
- hsa-miR-1237-3p
- hsa-miR-129-5p
- hsa-miR-130b-5p
- hsa-miR-561-3p
- hsa-miR-6868-3p
- hsa-miR-942-5p
